voltage-gated monoatomic cation channel activity (GO:0022843)
Mus musculus, miEAA, GO Annotations indirect mature

microRNAs (31):
- mmu-miR-129-2-3p
- mmu-miR-129-1-3p
- mmu-miR-136-5p
- mmu-miR-1971
- mmu-miR-1981-5p
- mmu-miR-3110-5p
- mmu-miR-541-5p
- mmu-miR-340-5p
- mmu-miR-7b-5p
- mmu-miR-5127
- mmu-miR-758-3p
- mmu-miR-1896
- mmu-miR-3085-3p
- mmu-miR-199a-5p
- mmu-miR-3083-5p
- mmu-miR-190a-5p
- mmu-let-7b-5p
- mmu-miR-5124a
- mmu-miR-362-5p
- mmu-miR-24-3p
- mmu-miR-1897-5p
- mmu-miR-150-5p
- mmu-miR-15a-5p
- mmu-miR-204-5p
- mmu-miR-3064-5p
- mmu-miR-3094-5p
- mmu-miR-181a-5p
- mmu-miR-34b-5p
- mmu-miR-5125
- mmu-miR-129-5p
- mmu-miR-3473b
